Pathway: ifosfamide pharmacokinetics pathway
Species: Homo sapiens
Database: Rat Genome Database Pathway Ontology annotations
Description: The pathway of processing - absorption, distribution, metabolism or elimination of ifosfamide, a prodrug used against solid tumors. Genetic variations can result in changes in the availability of the drug.
Identifier: PW:0000765
Parent terms: is a ifosfamide drug pathway
Evidence codes: EXP inferred from experiment

Genes annotated directly: EXP from SMPDB (8):
- CYP2C9 (cytochrome P450 family 2 subfamily C member 9)
- CYP2B6 (cytochrome P450 family 2 subfamily B member 6)
- CYP2C8 (cytochrome P450 family 2 subfamily C member 8)
- ALDH3A1 (aldehyde dehydrogenase 3 family member A1)
- CYP2A6 (cytochrome P450 family 2 subfamily A member 6)
- CYP3A4 (cytochrome P450 family 3 subfamily A member 4)
- CYP3A5 (cytochrome P450 family 3 subfamily A member 5)
- ALDH1A1 (aldehyde dehydrogenase 1 family member A1)
